Organism: Homo sapiens
Source: DisGeNET, all sources
Class: Pathologic Function

Score 0.1 to 0.3 (9):
ALB, SERPING1, EPHB4, F12, SH2D1A, NEU1, ADAMTS3, PIEZO1, STAG2

Disease: Facial edema
UMLS: C0542571
